Organism: Homo sapiens
Source: PanelApp Australia gene panels (green: diagnostic grade; amber: borderline; red: low evidence) (part 2 of 2)

Genes on the panel, continued:
- C10orf71: green, (monoallelic; Cardiomyopathy, dilated, 1QQ, MIM# 621251) PMID:38950288
- HGSNAT: amber, (biallelic; Mucopolysaccharidosis type IIIC (Sanfilippo C), MIM#252930) PMID:27604308 PMID:21048366
- SLC25A20: green, (biallelic; carnitine-acylcarnitine translocase deficiency, MONDO:0008918) PMID:27604308 PMID:36419912
- TOR1AIP1 (torsin 1A interacting protein 1): green, (biallelic; Muscular dystrophy, autosomal recessive, with rigid spine and distal joint contractures, OMIM:617072; Autosomal recessive limb-girdle muscular dystrophy type 2Y) PMID:24856141 PMID:27342937
- MMUT: amber, (biallelic; methylmalonic aciduria due to methylmalonyl-CoA mutase deficiency, MONDO:0009612) PMID:27604308 PMID:33453710
- NUBPL (NUBP iron-sulfur cluster assembly factor, mitochondrial): red, (biallelic; Mitochondrial complex I deficiency, nuclear type 21, MIM# 618242)
- UQCC2: red, (biallelic; Mitochondrial complex III deficiency, nuclear type 7, MIM# 615824) PMID:28804536 PMID:24385928
- TACO1: red, (biallelic; Mitochondrial complex IV deficiency, 220110)
- NDUFAF6 (NADH:ubiquinone oxidoreductase complex assembly factor 6): red, (biallelic; Mitochondrial complex I deficiency, nuclear type 17, 612392)
- CDH2: amber, (monoallelic; Arrhythmogenic right ventricular dysplasia, familial, 14, OMIM#618920) PMID:28280076
- RAF1: green, (monoallelic; Cardiomyopathy, dilated, 1NN, MIM# 615916; Noonan syndrome 5, MIM# 611553) PMID:17603482 PMID:17603483
- FAH: green, (biallelic; Tyrosinaemia, type I, MIM# 276700) PMID:27604308
- ACADVL: green, (biallelic; VLCAD deficiency, MIM#201475) PMID:27604308 PMID:24285112
- LAMP2: green, (x-linked; Danon disease, MIM#300257) PMID:27604308 PMID:30681346
- ALMS1: green, (biallelic; Cardiomyopathy, MONDO:0004994) PMID:15689433
- NDUFS4: green, (biallelic; Mitochondrial complex I deficiency, nuclear type 1, MIM#252010) PMID:29101127 PMID:22326555
- PLEKHM2: amber, (biallelic; dilated cardiomyopathy, MONDO:0005021, PLEKHM2-related) PMID:37349842 PMID:36555735
- BCS1L: red, (biallelic; mitochondrial complex III deficiency nuclear type 1, MONDO:0007415) PMID:37001142
- TMEM70: green, (biallelic; mitochondrial complex V (ATP synthase) deficiency, nuclear type 2, MONDO:0013546) PMID:20335238 PMID:26550569
- DSP: green, (both monoallelic and biallelic; arrhythmogenic cardiomyopathy with wooly hair and keratoderma, MONDO:0011581; dilated cardiomyopathy, MONDO:0005021) PMID:41175027 PMID:41108751
- PRKAG2: green, (both monoallelic and biallelic; Cardiomyopathy, hypertrophic 6, MIM# 600858; Glycogen storage disease of heart, lethal congenital, MIM# 261740) PMID:37013823 PMID:15877279
- COX6B1: amber, (biallelic; Mitochondrial complex IV deficiency, nuclear type 7, MIM# 619051) PMID:18499082 PMID:24781756
- RNF220: green, (biallelic; Leukodystrophy, hypomyelinating, 23, with ataxia, deafness, liver dysfunction, and dilated cardiomyopathy, MIM# 619688; Leukodystrophy) PMID:33964137 PMID:10881263
- ACAD9: green, (biallelic; acyl-CoA dehydrogenase 9 deficiency, MONDO:0012624) PMID:30025539 PMID:26669660
- NDUFS6: red, (biallelic; Mitochondrial complex I deficiency, nuclear type 9, MIM# 618232)
- MMACHC: green, (biallelic; methylmalonic aciduria and homocystinuria type cblC, MONDO:0010184) PMID:27604308 PMID:19248038
- HFE: amber, (biallelic; Haemochromatosis, type 1, MIM# 235200) PMID:27604308 PMID:36724119
- PCCA: green, (biallelic; propionic acidemia, MONDO:0011628) PMID:27604308 PMID:40172673
- MTO1: green, (biallelic; Combined oxidative phosphorylation deficiency 10 MIM#614702) PMID:29331171
- SHOC2 (SHOC2 leucine rich repeat scaffold protein): green, (monoallelic; Noonan syndrome-like disorder with loose anagen hair, MONDO:0011899) PMID:23918763 PMID:19684605
- AGK: green, (biallelic; Sengers syndrome, MIM#212350) PMID:37354892
- MT-TW: green, (mitochondrial; Mitochondrial disease (MONDO:0044970), MT-TW-related) PMID:7695240 PMID:9266739
- SLC22A5: green, (biallelic; Carnitine deficiency, systemic primary MIM#212140) PMID:24816252 PMID:27604308
- GTPBP3: green, (biallelic; Combined oxidative phosphorylation deficiency 23 MIM#616198) PMID:34276756 PMID:25434004
- TBX5: green, (monoallelic; Holt-Oram syndrome, MIM# 142900; Dilated cardiomyopathy) PMID:32449309 PMID:32236096
- MT-ND6: amber, (mitochondrial; Mitochondrial disease (MONDO:0044970), MT-ND6-related) PMID:34933128
- EMD: green, (x-linked; Emery-Dreifuss muscular dystrophy 1, X-linked, MIM#310300) PMID:42047848 PMID:37639473
- PPP1CB (protein phosphatase 1 catalytic subunit beta): amber, (monoallelic; Noonan syndrome-like disorder with loose anagen hair 2, MIM#617506) PMID:27264673 PMID:28211982
- RRAGD: green, (monoallelic; Inherited renal tubular disease, MONDO:0015962, RRAGD-related; dilated cardiomyopathy) PMID:34607910
- PLD1: green, (biallelic; Cardiac valvular defect, developmental, MIM# 212093; neonatal cardiomyopathy) PMID:27799408 PMID:33645542
- NDUFS8: green, (biallelic; mitochondrial complex I deficiency, nuclear type 2, MONDO:0032606) PMID:38229652 PMID:36462614
- PPA2: green, (biallelic; Sudden cardiac failure, alcohol-induced, 617223; Sudden cardiac failure, infantile, 617222) PMID:27523598 PMID:34400813
- HADHB: green, (biallelic; mitochondrial trifunctional protein deficiency, MONDO:0012172) PMID:27604308 PMID:39088276
- ATPAF2: red, (biallelic; ?Mitochondrial complex V (ATP synthase) deficiency, nuclear type 1, 604273) PMID:14757859
- FKRP: red, (biallelic; autosomal recessive limb-girdle muscular dystrophy type 2I, MONDO:0011787) PMID:31671740
- FXN: green, (biallelic; Friedreich ataxia, MIM#	229300) PMID:41432640 PMID:40880907
- CSRP3: green, (both monoallelic and biallelic; Cardiomyopathy, hypertrophic, 12, MIM# 612124) PMID:18505755 PMID:30681346
- KLHL24: green, (both monoallelic and biallelic; Cardiomyopathy, familial hypertrophic, 29, with polyglucosan bodies	MIM#620236; Epidermolysis bullosa simplex 6, generalized intermediate, with or without cardi) PMID:41823911 PMID:41258845
- RASA2: amber, (monoallelic; Noonan syndrome MONDO:0018997, RASA2-related)
- CBL: green, (monoallelic; Noonan syndrome-like disorder with or without juvenile myelomonocytic leukaemia, MIM# 613563) PMID:19571318 PMID:20543203
- DOLK (dolichol kinase): green, (biallelic; DK1-CDG, MONDO:0012556; Congenital disorder of glycosylation, type Im, MIM# 610768) PMID:17273964 PMID:22242004
- COX20: red, (biallelic; Mitochondrial complex IV deficiency, nuclear type 11, MIM# 619054)
- TNNI3K: green, (monoallelic; cardiac conduction disease with or without dilated cardiomyopathy 1, MONDO:0700388) PMID:40904527 PMID:40037387
- NAA10: green, (x-linked; NAA10-related syndrome, MONDO:0100124) PMID:40304357 PMID:40234403
- COA6: green, (biallelic; Cardioencephalomyopathy, fatal infantile, due to cytochrome c oxidase deficiency 4, MONDO:0014668) PMID:25339201 PMID:22277967
- MYH6: red, (monoallelic; dilated cardiomyopathy 1EE MONDO:0013198; hypertrophic cardiomyopathy MONDO:0005045) PMID:30681346
- SPEG: green, (biallelic; Dilated cardiomyopathy; centronuclear myopathy) PMID:32925938 PMID:33794647
- CAP2: green, (biallelic; Cardiomyopathy, dilated, 2I (MIM#620462)) PMID:33083013
- TTC19: red, (biallelic; Mitochondrial complex III deficiency, nuclear type 2, 615157)
- ABCC9: green, (monoallelic; Hypertrichotic osteochondrodysplasia (Cantu syndrome), MIM# 239850; Cardiomyopathy, dilated, 1O) PMID:15034580 PMID:27532257
- SGCD: green, (biallelic; Muscular dystrophy, limb-girdle, autosomal recessive 6, MIM# 601287) PMID:10735275 PMID:18779423
- DNM1L: green, (biallelic; Encephalopathy, lethal, due to defective mitochondrial peroxisomal fission 1 - MIM#614388)
- DNAJC19: green, (biallelic; 3-methylglutaconic aciduria type 5, MONDO:0012435; 3-methylgutaconic aciduria, type V, OMIM:610198) PMID:16055927 PMID:22797137
- LYRM7: red, (biallelic; Mitochondrial complex III deficiency, nuclear type 8, 615838) PMID:29353736
- GBE1: green, (biallelic; glycogen storage disease due to glycogen branching enzyme deficiency, MONDO:0009292) PMID:27604308
- NDUFV2: green, (biallelic; Mitochondrial complex I deficiency, nuclear type 7, MIM#618229) PMID:12754703 PMID:19167255
- AGL (amylo-alpha-1,6-glucosidase and 4-alpha-glucanotransferase): green, (biallelic; Glycogen storage disease IIIa and IIIb, MIM#232400) PMID:27604308
- CYC1: red, (biallelic; Mitochondrial complex III deficiency, nuclear type 6, MIM# 615453)
- NKX2-5 (NK2 homeobox 5): green, (monoallelic; NKX2.5-related congenital, conduction and myopathic heart disease, MONDO:0800441) PMID:36357925 PMID:35683556
- FBN1 (fibrillin 1): green, (monoallelic; Marfan syndrome MIM#154700) PMID:39900832 PMID:24531548
- ACTC1: green, (monoallelic; Cardiomyopathy, hypertrophic, 11, MIM#	612098)
- LZTR1: green, (both monoallelic and biallelic; Noonan syndrome 10, MIM# 616564) PMID:25795793 PMID:29469822
- GUSB: green, (biallelic; Mucopolysaccharidosis VII, MIM# 253220) PMID:27604308
- COX7B: red, (x-linked; Linear skin defects with multiple congenital anomalies 2, 300887) PMID:23122588
- GLB1 (galactosidase beta 1): green, (biallelic; GM1-gangliosidosis, type I, MIM# 230500) PMID:27604308
- B3GAT3: red, (biallelic; Multiple joint dislocations, short stature, craniofacial dysmorphism, with or without congenital heart defects, MIM# 245600) PMID:27604308
- COX14: amber, (biallelic; Mitochondrial complex IV deficiency, nuclear type 10, MIM# 619053) PMID:22243966
- SPRED1: red, (monoallelic; Legius syndrome 611431) PMID:19366998 PMID:19443465
- TMEM126B: green, (biallelic; Mitochondrial complex I deficiency, nuclear type 29, MIM# 618250) PMID:27374773 PMID:27374774
- PRDM16: green, (monoallelic; Cardiomyopathy, dilated, 1LL MIM#615373; Left ventricular noncompaction 8 MIM#615373) PMID:29367541 PMID:29447731
- EPG5: green, (biallelic; Vici syndrome, MIM# 242840) PMID:23838600 PMID:23674064
- FHL2: amber, (monoallelic; Cardiomyopathy, MONDO:0004994, FHL2-related) PMID:36854411 PMID:25358972
- KRAS: green, (monoallelic; Cardiofaciocutaneous syndrome 2, MIM# 615278; Noonan syndrome 3, MIM# 609942) PMID:21396583 PMID:32078254
- COQ9: green, (biallelic; Coenzyme Q10 deficiency, primary, 5, MIM# 614654; dev delay) PMID:31821167 PMID:19375058
- UQCRB: amber, (biallelic; Mitochondrial complex III deficiency, nuclear type 3, 615158) PMID:12709789 PMID:25446085
- IDS: green, (x-linked; mucopolysaccharidosis type 2, MONDO:0010674) PMID:27604308 PMID:35882106
- LRPPRC: green, (biallelic; Mitochondrial complex IV deficiency, nuclear type 5, (French-Canadian), MIM# 220111) PMID:12529507 PMID:24399447
- COA8: red, (biallelic; Mitochondrial complex IV deficiency, nuclear type 17, MIM# 619061)
- RIT1: green, (monoallelic; Noonan syndrome 8, MONDO:0014143) PMID:23791108 PMID:24939608
- TNNC1: green, (monoallelic; Cardiomyopathy, dilated, 1Z, MIM# 611879; Cardiomyopathy, hypertrophic, 13, MIM# 613243) PMID:30681346 PMID:11385718
- ITPA: amber, (biallelic; inosine triphosphatase deficiency, MONDO:0013461) PMID:30856165 PMID:30816001
- NDUFB11: green, (x-linked; Linear skin defects with multiple congenital anomalies 3, 300952; ?Mitochondrial complex I deficiency, nuclear type 30, 301021) PMID:28050600 PMID:27488349
- CPT2: green, (biallelic; CPT II deficiency, infantile, MIM# 600649; CPT II deficiency, lethal neonatal, MIM# 608836) PMID:24816252 PMID:27604308
- QRSL1 (glutaminyl-tRNA amidotransferase subunit QRSL1): green, (biallelic; Combined oxidative phosphorylation deficiency 40, MIM#618835) PMID:35894854 PMID:30283131
- RBM10: green, (x-linked; TARP syndrome, MONDO:0010711) PMID:30450804
- ANK2: red, (monoallelic; Cardiac arrhythmia, ankyrin-B-related MIM#600919; Long QT syndrome 4 MIM#600919) PMID:39866811 PMID:37123301
- SLC25A4: green, (both monoallelic and biallelic; Progressive External Ophthalmoplegia with Mitochondrial DNA Deletions; Hypertrophic cardiomyopathy) PMID:27604308
- NAGLU: green, (biallelic; Mucopolysaccharidosis type IIIB (Sanfilippo B), MIM# 252920) PMID:27604308 PMID:37239976
- TMPO: red, (monoallelic; Dilated Cardiomyopathy, Dominant)
- NDUFA9: red, (biallelic; Mitochondrial complex I deficiency, nuclear type 26, 618247) PMID:28671271 PMID:22114105
- NDUFAF3: red, (biallelic; Mitochondrial complex I deficiency, nuclear type 18, MIM# 618240)
- MT-TI (mitochondrially encoded tRNA isoleucine): green, (mitochondrial; Mitochondrial disease (MONDO:0044970), MT-TI-related) PMID:12767666 PMID:30025578
- JUP: green, (biallelic; Arrhythmogenic right ventricular dysplasia 12, MIM# 611528; Naxos disease, MIM# 601214)
- PKP2: green, (both monoallelic and biallelic (but biallelic mutations cause a more severe disease form); Dilated cardiomyopathy, MONDO:0005021, PKP2-related; Arrhythmogenic right ventricular dysplasia 9)
- SCO1: amber, (biallelic; Mitochondrial complex IV deficiency, nuclear type 4, MIM# 619048) PMID:11013136 PMID:19295170
- MT-TS2: green, (mitochondrial; Mitochondrial disease (MONDO:0044970), MT-TS2-related) PMID:9792552 PMID:10090882
- NDUFA10: green, (biallelic; Mitochondrial complex I deficiency, nuclear type 22, MIM# 618243) PMID:21150889
- SHMT2: green, (biallelic; Neurodevelopmental disorder with cardiomyopathy, spasticity, and brain abnormalities (NEDCASB), MIM#619121; Congenital microcephaly) PMID:33015733
- ETFA (electron transfer flavoprotein subunit alpha): red, (biallelic; Multiple acyl-CoA dehydrogenase deficiency (MADD) (glutaric aciduria type II); Glutaric acidemia IIA) PMID:27604308
- VCL: green, (monoallelic; Cardiomyopathy, dilated, 1W, MIM# 611407) PMID:17097056 PMID:32516855
- FLII: green, (biallelic; Cardiomyopathy, dilated, 2J, MIM# 620635) PMID:32870709 PMID:11971982
- DMD: green, (x-linked; Becker muscular dystrophy, MIM:300376; Cardiomyopathy, dilated, 3B, MIM:302045) PMID:8614119 PMID:16246949
- FOXRED1: amber, (biallelic; Mitochondrial complex I deficiency, nuclear type 19, MIM# 618241) PMID:20858599
- MRPL44: green, (biallelic; Combined oxidative phosphorylation deficiency 16, 615395) PMID:23315540 PMID:25797485
- ACTA1: green, (monoallelic; congenital fiber-type disproportion myopathy, MONDO:0009711) PMID:39503885 PMID:38559046
- MIPEP: green, (biallelic; Combined oxidative phosphorylation deficiency 31, MIM# 617228; cardiomyopathy)
- MRPS14: red, (biallelic; Combined oxidative phosphorylation deficiency 38, MIM# 618378; hypertrophic cardiomyopathy)
- TRMT5: amber, (biallelic; combined oxidative phosphorylation defect type 26, MONDO:0014684) PMID:26189817
- PET100: red, (biallelic; Mitochondrial complex IV deficiency, nuclear type 12, MIM# 619055)
- MED12: green, (x-linked; Hardikar syndrome MIM#301068) PMID:39045790
- DSG2: green, (both monoallelic and biallelic; Arrhythmogenic right ventricular dysplasia 10; Cardiomyopathy, dilated, 1BB,) PMID:39253717 PMID:30454721
- NDUFS2: green, (biallelic; mitochondrial complex I deficiency, nuclear type 6, MONDO:0032611) PMID:36462614 PMID:22036843
- FHOD3: green, (monoallelic; Cardiomyopathy, familial hypertrophic, 28, MIM# 619402) PMID:32335906 PMID:31742804
- SURF1: red, (biallelic; Mitochondrial complex IV deficiency, nuclear type 1, MIM# 220110)
- NDUFAF8: red, (biallelic; No OMIM phenotype) PMID:27499296
- CTF1: red, (monoallelic; dilated cardiomyopathy MONDO:0005021, CTF1-related) PMID:11058912 PMID:24503780
- BRAF: green, (monoallelic; Noonan syndrome, MONDO:0018997; cardiofaciocutaneous syndrome 1, MONDO:0007265) PMID:19206169 PMID:21396583
- FBXL4 (F-box and leucine rich repeat protein 4): green, (biallelic; Mitochondrial DNA depletion syndrome 13 (encephalomyopathic type), MIM#615471) PMID:28940506
- NAA15: amber, (monoallelic; Mental retardation, autosomal dominant 50, MIM#	617787; cardiomyopathy) PMID:33103328
- ANKRD1: red, (monoallelic; dilated cardiomyopathy MONDO:0005021; hypertrophic cardiomyopathy MONDO:0005045) PMID:30681346
- STX4: amber, (biallelic; Deafness, autosomal recessive 123, MIM# 620745) PMID:36355422 PMID:35599850
- ATAD3A: green, (both monoallelic and biallelic; Harel-Yoon syndrome, MIM# 617183; Pontocerebellar hypoplasia, hypotonia, and respiratory insufficiency syndrome, neonatal lethal (PHRINL SYNDROME), MIM# 618810) PMID:32004445 PMID:27640307
- VARS2 (valyl-tRNA synthetase 2, mitochondrial): green, (biallelic; combined oxidative phosphorylation defect type 20, MONDO:0014397) PMID:40563223 PMID:33937156
- ALPK3: green, (both monoallelic and biallelic (but biallelic mutations cause a more severe disease form); Cardiomyopathy, familial hypertrophic 27 MIM#618052) PMID:34263907 PMID:35783621
- POPDC2: amber, (biallelic; Cardiac conduction disease with or without cardiomyopathy 2, MIM# 621367) PMID:41456958 PMID:40409267
- COQ4: green, (biallelic; Coenzyme Q10 deficiency, primary, 7, MIM# 616276) PMID:25658047 PMID:26185144
- MIB1: red, (monoallelic; Left ventricular noncompaction 7, MIM# 615092; cardiomyopathy) PMID:30322850 PMID:23314057
- MAP2K2: green, (monoallelic; cardiofaciocutaneous syndrome 4, MONDO:0014114) PMID:23379592 PMID:21396583

Panel: Cardiomyopathy_Paediatric
With thanks to Genomics England PanelApp for the original design of this panel. This panel contains genes associated with childhood-onset cardiomyopathy, including as part of syndromic and metabolic conditions. It is maintained by VCGS.
Parent terms: is a Cardiovascular disorders
